# Erythropoietin Activates RAS R-HSA-9027284

Organism: Homo sapiens
Source: Enrichr library Reactome 2022
Set type: genes taking part in a curated pathway
Resource: https://reactome.org/download-data

Genes (13):
CRKL, LYN, RAPGEF1, HRAS, SOS1, SHC1, EPOR, NRAS, JAK2, VAV1, GRB2, EPX, IRS2
